Organism: Nakaseomyces glabratus CBS 138
Source: Gene Ontology annotations
Aspect: molecular function
Evidence codes: IEA electronic annotation

Genes annotated directly (1):
- CAGL0H09746g: enables, IEA

GO term: CDP phosphatase activity
Catalysis of the reaction: CDP + H2O = CMP + phosphate.
Identifier: GO:0036384
Synonyms: CDPase activity; cytidine diphosphatase activity; cytidine-diphosphatase activity
Parent terms: is a nucleoside diphosphate phosphatase activity
